Phenotype: increased glycine level
Species: Mus musculus
Database: Mouse Genome Informatics, Mammalian Phenotype annotations of single-gene genotypes
Description: increase in the amount of glycine, the simplest (and the only achiral) proteinogenic amino acid that has a single hydrogen atom as its side chain
Identifier: MP:0030658
Parent terms: is a increased amino acid level; is a abnormal glycine level
Child terms with annotated genes: hyperglycinuria (3); increased circulating glycine level (4)

Genes whose perturbation gives this phenotype (2):
- Cacna1a (calcium channel, voltage-dependent, P/Q type, alpha 1A subunit): Cacna1a<tg-rol>/Cacna1a<tg-rol> PMID:6167317
- Slc25a32 (solute carrier family 25, member 32): Slc25a32<em3Liliu>/Slc25a32<em3Liliu> PMID:35727412

Further genes annotated to more specific terms (6):
Gldc, Mmut, Ndufs4, sar, Slc6a18, Slc6a19
